FKBP4 (Homo sapiens): relations recorded in curated interaction databases

FKBP4 interacts with AARS1 (BioGRID) [PMID 35831314]; ACTR1A (BioGRID) [PMID 34079125]; ACTR2 (BioGRID) [PMID 34079125]; ACVR1 (BIND/HPRD) [PMID 15761153]; ADSL (BioGRID) [PMID 35831314]; AGO2 (IntAct/BioGRID) [PMID 23741051, 29395067]; AGR2 (BioGRID) [PMID 30575818]; AHSA1 (IntAct/BioGRID) [PMID 22504172, 25036637]; AKAP1 (BioGRID) [PMID 32877691, 34079125]; AMBRA1 (BioGRID) [PMID 37689310]; ANAPC2 (BioGRID) [PMID 34079125]; AP1G1 (BioGRID) [PMID 35831314]; AP1M1 (BioGRID) [PMID 35831314]; AR (IntAct/DIP/BioGRID) [PMID 15831525, 17142810, 20661446, 21730179, 35785414]; ARAF (BioGRID) [PMID 29777862]; ARF6 (BioGRID) [PMID 34079125]; ARHGAP39 (BioGRID) [PMID 32203420]; ATG101 (IntAct/BioGRID) [PMID 20562859]; ATOX1 (HPRD) [PMID 15133031]; BAG1 (BioGRID) [PMID 34428256]; BAP1 (BioGRID) [PMID 35446349]; BGLT3 (BioGRID) [PMID 32347575]; BIRC3 (BioGRID) [PMID 30948266]; BRCA1 (BioGRID) [PMID 26831064]; BRD4 (BioGRID) [PMID 32416067].
FKBP4 interacts with CACYBP (IntAct/BioGRID) [PMID 25036637]; CALCOCO2 (BioGRID) [PMID 33545068]; CALM1 (BioGRID) [PMID 7887964]; CALM2 (BioGRID) [PMID 7887964]; CALM3 (BioGRID) [PMID 7887964]; CAP2 (BioGRID) [PMID 35831314]; CBX3 (BioGRID) [PMID 35831314]; CCNF (BioGRID) [PMID 33729478, 36114006]; CD274 (BioGRID) [PMID 32941674]; CDC34 (BioGRID) [PMID 29564676]; CDC37 (IntAct/BioGRID) [PMID 25036637]; CDC37L1 (IntAct/BioGRID) [PMID 25036637]; CDC73 (BioGRID) [PMID 27462432]; CDK2 (BioGRID) [PMID 21319273]; CDK5 (BioGRID) [PMID 26602018]; CEP290 (IntAct/BioGRID) [PMID 26638075]; CFTR (IntAct) [PMID 36012204]; CHEK2 (IntAct/BioGRID) [PMID 23178491]; CHMP4C (BioGRID) [PMID 31586073]; CHORDC1 (IntAct/BioGRID) [PMID 25036637]; COLGALT1 (BioGRID) [PMID 35831314]; CSNK2A1 (HPRD) [PMID 9405642]; CTNNB1 (BioGRID) [PMID 27684187]; CUL4A (BioGRID) [PMID 35831314]; CUL5 (BioGRID) [PMID 35831314].
FKBP4 interacts with CUL7 (BioGRID) [PMID 24711643]; DCAF4 (BioGRID) [PMID 37689310]; DCAF6 (BioGRID) [PMID 37689310]; DDA1 (IntAct/BioGRID) [PMID 20562859]; DDR2 (IntAct/BioGRID) [PMID 35384245]; DET1 (BioGRID) [PMID 37689310]; DHFR2 (BioGRID) [PMID 34079125]; DIRAS3 (BioGRID) [PMID 34079125]; DNAJC11 (BioGRID) [PMID 33957083]; DNMT1 (BioGRID) [PMID 26602018]; DPYSL2 (BioGRID) [PMID 35831314]; DSP (BioGRID) [PMID 35831314]; DYNC1I1 (BioGRID) [PMID 28718761]; DYNC1I2 (BioGRID/HPRD) [PMID 11751894, 34079125]; DYNC1LI2 (BioGRID) [PMID 35271311]; DYRK4 (IntAct/BioGRID) [PMID 32707033]; EEF1A2 (BioGRID) [PMID 35831314]; EGFR (IntAct/BioGRID) [PMID 20029029, 31980649]; EGLN1 (BioGRID) [PMID 23413029]; EIF6 (BioGRID) [PMID 34079125]; EPB41L2 (BioGRID) [PMID 35831314]; EPHX2 (BioGRID) [PMID 35831314]; ESR1 (BioGRID) [PMID 9222609, 23403292]; EWSR1 (BioGRID) [PMID 24999758]; EZH2 (BioGRID) [PMID 36517590].
FKBP4 interacts with FAM120C (BioGRID) [PMID 29395067]; FAM20C (BioGRID) [PMID 32149426]; FBXW11 (BioGRID) [PMID 25515538]; FBXW7 (BioGRID) [PMID 29346117]; FES (BioGRID) [PMID 9222609]; FKBP1A (HPRD) [PMID 11164950]; FNDC3A (BioGRID) [PMID 32963011]; FOXO3 (IntAct/BioGRID) [PMID 20562859]; GABARAP (IntAct/BioGRID) [PMID 20562859]; GARS1 (BioGRID) [PMID 35831314]; GLE1 (BioGRID) [PMID 29395067]; GLMN (IntAct/BioGRID/HPRD) [PMID 8955134, 10051602, 11164950, 12604780, 25036637, 31490997 and 2 more]; GLRA1 (BioGRID) [PMID 23686112]; GNB2 (BioGRID) [PMID 37689310]; GOLPH3 (BioGRID) [PMID 35831314]; GPC1 (BioGRID) [PMID 27576135]; GRB2 (IntAct/BioGRID) [PMID 31980649]; GRK6 (IntAct/BioGRID) [PMID 32707033]; GSK3B (BioGRID) [PMID 30711629]; HNRNPA3 (BioGRID) [PMID 35831314]; HNRNPH1 (BioGRID) [PMID 35831314]; HNRNPM (BioGRID) [PMID 35831314]; HSF1 (BioGRID/HPRD) [PMID 9222609, 11583998]; HSP90AA1 (IntAct/BioGRID/HPRD) [PMID 10642522, 11583998, 11751894, 19875381, 20188096, 20661446 and 8 more]; HSP90AA5P (IntAct/BioGRID) [PMID 28514442, 33961781].
FKBP4 interacts with HSP90AB1 (BIND/IntAct/DIP/BioGRID) [PMID 15159550, 21170051, 21730179, 25036637, 28514442, 35831314]; HSP90AB4P (IntAct/BioGRID) [PMID 28514442, 33961781]; HSPA1A (BioGRID) [PMID 32687490]; HSPA1B (BioGRID) [PMID 32687490]; HSPA4 (BioGRID) [PMID 10642522]; HSPA7 (BioGRID) [PMID 32687490]; HSPA8 (BioGRID) [PMID 32687490]; HSPA9 (BioGRID) [PMID 35831314]; HSPB1 (IntAct/BioGRID) [PMID 25277244]; IFI16 (IntAct/BioGRID) [PMID 25665578]; IKBKB (IntAct/BioGRID) [PMID 21903422]; ILK (IntAct/BioGRID) [PMID 32707033]; IMPDH1 (IntAct) [PMID 14638689, 20188096]; IRAK1 (IntAct/BioGRID) [PMID 32707033]; IRF4 (BioGRID/HPRD) [PMID 10714679]; JUN (IntAct) [PMID 25609649]; KCTD9 (BioGRID) [PMID 36055981]; KDM1A (BioGRID) [PMID 34079125]; KRT8 (BioGRID) [PMID 34079125]; LAMTOR1 (BioGRID) [PMID 34079125]; LCA5 (IntAct/BioGRID) [PMID 26638075]; LCK (BioGRID) [PMID 34079125]; LGALS9 (BioGRID) [PMID 31995728]; LIMK2 (IntAct/BioGRID) [PMID 32707033]; LMAN1 (BioGRID) [PMID 34079125].
FKBP4 interacts with LOXHD1 (IntAct/BioGRID) [PMID 17353931]; LRRK2 (IntAct/BioGRID) [PMID 31046837]; LSM7 (IntAct/BioGRID) [PMID 25036637]; MAP1LC3B (BioGRID) [PMID 33545068]; MAP2K7 (IntAct/BioGRID) [PMID 32707033]; MAP3K12 (BioGRID) [PMID 35101451]; MAP3K7 (IntAct/BioGRID) [PMID 32707033]; MAP4K1 (BioGRID) [PMID 32640226]; MAPK15 (IntAct/BioGRID) [PMID 32707033]; MAPT (IntAct/DIP/BioGRID) [PMID 20133804, 35063084, 35831314]; MCM2 (BioGRID) [PMID 25963833]; MCM3 (BioGRID) [PMID 22863883]; MCM4 (BioGRID) [PMID 22863883]; MFN2 (BioGRID) [PMID 32877691]; MGME1 (IntAct/BioGRID) [PMID 28514442, 33961781]; MKS1 (IntAct/BioGRID) [PMID 26638075]; MOB3C (BioGRID) [PMID 37536630]; MSH2 (BioGRID) [PMID 35831314]; MTCH1 (BioGRID) [PMID 32877691]; MTCH2 (BioGRID) [PMID 32877691]; MTHFD1 (BioGRID) [PMID 35831314]; MYC (BioGRID) [PMID 36424410]; MYLK (IntAct/BioGRID) [PMID 32707033]; MYLK4 (IntAct/BioGRID) [PMID 32707033]; NAA40 (BioGRID) [PMID 33916271].
FKBP4 interacts with NBR1 (BioGRID) [PMID 33545068]; NDN (IntAct/BioGRID) [PMID 32529326]; NEK7 (IntAct/BioGRID) [PMID 32707033]; NEK8 (IntAct/BioGRID) [PMID 26638075]; NFYC (IntAct/BioGRID) [PMID 35140242]; NHLRC2 (BioGRID) [PMID 35831314]; NIPSNAP2 (IntAct/BioGRID) [PMID 20562859]; NPB (IntAct/BioGRID) [PMID 28514442, 33961781]; NPEPL1 (BioGRID) [PMID 35831314]; NPHP1 (IntAct/BioGRID) [PMID 26638075]; NPHP4 (IntAct/BioGRID) [PMID 26638075]; NR3C1 (BioGRID/HPRD) [PMID 8341706, 11751894, 15004035, 16131566, 20661446]; NR3C2 (BioGRID/HPRD) [PMID 9392437, 20661446]; NTRK1 (IntAct/BioGRID) [PMID 25921289, 35384245]; NUDCD3 (IntAct) [PMID 25036637]; NUP35 (BioGRID) [PMID 32344865]; OFD1 (IntAct/BioGRID) [PMID 26638075]; OGA (BioGRID) [PMID 22863883]; OGT (BioGRID) [PMID 32994395]; OTUB1 (IntAct) [PMID 26752685]; PABPC4 (BioGRID) [PMID 35831314]; PAICS (BioGRID) [PMID 35831314]; PCDH7 (BioGRID) [PMID 36762613]; PGR (BioGRID) [PMID 20661446]; PHLPP1 (IntAct/BioGRID) [PMID 27880917].
FKBP4 interacts with PHOSPHO1 (IntAct/BioGRID) [PMID 28330616]; PHYH (BioGRID/HPRD) [PMID 10051602]; PIK3C2A (IntAct/BioGRID) [PMID 20562859]; PINK1 (BioGRID) [PMID 31300519]; PLEKHA4 (BioGRID) [PMID 31091453]; PLOD2 (BioGRID) [PMID 35831314]; PLS1 (BioGRID) [PMID 26344197]; PLS3 (BioGRID) [PMID 35831314]; PMPCA (BioGRID) [PMID 31536960]; POC1A (IntAct/BioGRID) [PMID 26638075]; POLR2C (BioGRID) [PMID 34079125]; PPEF2 (IntAct/BioGRID) [PMID 27880917]; PRDX3 (BioGRID) [PMID 35831314]; PRKAB1 (BioGRID) [PMID 26344197]; PRKACG (IntAct/BioGRID) [PMID 32707033]; PRKAG1 (IntAct/BioGRID) [PMID 20562859]; PRKAG2 (IntAct/BioGRID) [PMID 20562859]; PRKCE (IntAct/BioGRID) [PMID 31980649]; PRKCZ (IntAct/BioGRID) [PMID 32707033]; PRKD2 (IntAct/BioGRID) [PMID 32707033]; PRKN (IntAct/BioGRID) [PMID 25959826, 35256949, 35509820, 35987950]; PRNP (IntAct/BioGRID) [PMID 29791485]; PRPF8 (BioGRID) [PMID 34079125]; PSKH1 (IntAct/BioGRID) [PMID 32707033]; PSKH2 (IntAct/BioGRID) [PMID 32707033].
FKBP4 interacts with PTDSS2 (BioGRID) [PMID 35271311]; PTGES3 (IntAct/BioGRID) [PMID 11413142, 25036637, 35271311]; PTPN2 (HPRD) [PMID 15509512]; RB1 (BioGRID) [PMID 35831314]; RIPK3 (BioGRID) [PMID 21903422]; RIPK4 (IntAct/BioGRID) [PMID 32707033]; RPGR (IntAct/BioGRID) [PMID 26638075]; RPS10-NUDT3 (BioGRID) [PMID 25036637]; RPUSD3 (BioGRID) [PMID 32877691]; RRBP1 (BioGRID) [PMID 35831314]; S100A1 (BioGRID) [PMID 20188096]; S100A2 (IntAct/BioGRID) [PMID 20188096]; S100A6 (IntAct/BioGRID) [PMID 20188096]; SAE1 (IntAct/BioGRID) [PMID 17353931]; SAMM50 (BioGRID) [PMID 32877691]; SAR1B (BioGRID) [PMID 35271311]; SARDH (BioGRID) [PMID 22939629]; SCIN (BioGRID) [PMID 35831314]; SEPTIN10 (BioGRID) [PMID 34079125]; SH3BP4 (IntAct/BioGRID) [PMID 18654987]; SH3GLB2 (IntAct/BioGRID) [PMID 20562859]; SIRT7 (BioGRID) [PMID 22586326]; SLC25A51 (BioGRID) [PMID 32877691]; SMURF2 (BIND/HPRD) [PMID 15761153]; SNCA (BioGRID) [PMID 17893145, 36634849].
FKBP4 interacts with SOX2 (BioGRID) [PMID 34732716]; SP1 (BioGRID) [PMID 35831314]; SQSTM1 (BioGRID) [PMID 14702098, 33545068]; STAT1 (BioGRID) [PMID 35831314]; STIL (IntAct/BioGRID) [PMID 26638075]; STIP1 (IntAct/DIP/BioGRID) [PMID 21170051, 33239621]; STK11 (IntAct/BioGRID) [PMID 34591612]; STK32C (IntAct/BioGRID) [PMID 32707033]; STX12 (BioGRID) [PMID 35271311]; SUGT1 (IntAct/BioGRID) [PMID 25036637]; SURF1 (BioGRID) [PMID 32877691]; SYMPK (BioGRID) [PMID 29395067]; TAF9 (BioGRID) [PMID 22939629]; TAGLN (IntAct) [PMID 32774160]; TARDBP (BioGRID) [PMID 35831314]; TIPARP (BioGRID) [PMID 35439318]; TP53 (BioGRID) [PMID 15004035]; TPM3 (BioGRID) [PMID 22863883]; TPRKB (BioGRID) [PMID 35831314]; TRIM28 (BioGRID) [PMID 29955894]; TRIM56 (BioGRID) [PMID 29395067]; TRIM67 (BioGRID) [PMID 36215168]; TRPC1 (BioGRID) [PMID 15199065]; TRPC4 (BioGRID) [PMID 15199065]; TRPC5 (BioGRID) [PMID 15199065].
FKBP4 interacts with TSSK1B (IntAct/BioGRID) [PMID 32707033]; TSSK2 (IntAct/BioGRID) [PMID 32707033]; TUBA4A (BioGRID) [PMID 34079125]; TUBB (BioGRID) [PMID 34079125]; TXNDC12 (BioGRID) [PMID 31536960]; UBA1 (BioGRID) [PMID 35831314]; UBA5 (IntAct/BioGRID) [PMID 20562859]; UBE2M (BioGRID) [PMID 28581483]; USP19 (IntAct/BioGRID) [PMID 25036637]; VCAM1 (IntAct/BioGRID) [PMID 19738201, 22623428]; VCP (BioGRID) [PMID 35562734]; VIRMA (BioGRID) [PMID 29507755]; WDTC1 (BioGRID) [PMID 37689310]; XPO1 (BioGRID) [PMID 35831314]; YWHAZ (IntAct/BioGRID) [PMID 15161933, 35831314]; ZRANB1 (BioGRID) [PMID 35944360].